Organism: Homo sapiens
Source: Human Reference Atlas ASCT+B tables
Organ: spleen
References: https://doi.org/10.1038/ni.2830; https://doi.org/10.1186/s13059-019-1906-x

Gene markers (3):
ID2+ AHR+ RORC+

Protein markers (6):
- CD96+
- CD56+/-
- CD127+
- CD117+
- CD161+
- NKp44+

Cell type: Innate Lymphoid Cell (Type 3), spleen
Located in: Superficial Zone
